Gene list: MP_ABNORMAL_STERNOCOSTAL_JOINT_MORPHOLOGY
Species: Mus musculus
Database: MSigDB 2026.2.Mm, Mammalian Phenotype Ontology
Description: any anomaly in the normal joining of the ribs to the sternum
Exact source: MP:0008148

Members (62):
Arid5b Ash1l Bmp7 Bmpr2 Chuk Cpap Csrnp1 Deaf1 Dppa4 En1 Eya1 Fgfr1 Foxc1 Fst Fstl1 Gdf11 Gnai3 Gpc3 Gsc Hoxa10 Hoxa5 Hoxb8 Hoxb9 Hoxc4 Hoxc8
Hoxc9 Hoxd3 Hoxd8 Impa1 Intu Lfng Lmo4 Map3k4 Mdfi Mllt3 Myf5 Myf6 Nabp2 Pcgf2 Pcgf6 Pds5a Phc2 Ptch1 Rpl38 Rps7 Schip1 Scmh1 Sema3a Sgpl1 Six1
Slc29a1 Smarcad1 Sox11 Ssbp3 Tapt1 Tcf15 Tiparp Traf4 Tshz1 Vangl2 Zfand5 Zfp950
